Organism: Caenorhabditis elegans
Source: Gene Ontology annotations
Aspect: biological process
Evidence codes: IMP mutant phenotype

Genes annotated directly (2):
- pezo-1 (Piezo-type mechanosensitive ion channel component 1): involved in, IMP PMID:32490809
- inpp-5K (Inositol polyphosphate 5-phosphatase): acts upstream of or within positive effect, IMP PMID:19781942

Further genes annotated to more specific terms (2):
cfap-20, dhc-3

GO term: flagellated sperm motility
The directed, self-propelled movement of a cilium (aka flagellum) that contributes to the movement of a flagellated sperm.
Identifier: GO:0030317
Synonyms: flagellated sperm movement; sperm flagellum movement; sperm flagellum movement involved in flagellated sperm motility; sperm flagellum movement involved in flagellated sperm movement
Parent terms: is a cilium-dependent cell motility; is a cilium movement involved in cell motility; is a sperm motility
Child terms with annotated genes: sperm flagellum assembly (2)
